# Yaba-like disease virus 122R protein (gene: 122R)

Organism: Homo sapiens
Source: Enrichr library Virus-Host PPI P-HIPSTer 2020
Set type: human proteins that interact, or are predicted to interact, with a virus or viral protein
Resource: http://phipster.org/

Genes (14):
ARHGEF4 GRB2 SFN SRC STAT1 STAT3 TERF1 TERF2 YWHAB YWHAE YWHAG YWHAH YWHAQ YWHAZ
